Organism: Homo sapiens
Source: MSigDB 2026.2.Hs, Human Phenotype Ontology

Members (32):
- TLR3 (toll like receptor 3)
- RNASEH2B (ribonuclease H2 subunit B)
- CMPK2 (cytidine/uridine monophosphate kinase 2)
- TICAM1 (TIR domain containing adaptor molecule 1)
- TREX1 (three prime repair exonuclease 1)
- STXBP2 (syntaxin binding protein 2)
- DCLRE1C (DNA cross-link repair 1C)
- RAG2 (recombination activating 2)
- IRF3 (interferon regulatory factor 3)
- SLC13A3 (solute carrier family 13 member 3)
- UNC13D (unc-13 homolog D)
- RNU7-1 (RNA, U7 small nuclear 1)
- FAS (Fas cell surface death receptor)
- PRF1 (perforin 1)
- PTPN22 (protein tyrosine phosphatase non-receptor type 22)
- IFIH1 (interferon induced with helicase C domain 1)
- SAMHD1 (SAM and HD domain containing deoxynucleoside triphosphate triphosphohydrolase 1)
- SCN1A (sodium voltage-gated channel alpha subunit 1)
- HLA-DRB1 (major histocompatibility complex, class II, DR beta 1)
- RNASEH2A (ribonuclease H2 subunit A)
- PRRT2 (proline rich transmembrane protein 2)
- RAG1 (recombination activating 1)
- NOTCH2NLC (notch 2 N-terminal like C)
- CACNA1A (calcium voltage-gated channel subunit alpha1 A)
- UNC93B1 (unc-93B1 regulator of TLR signaling)
- RNASEH2C (ribonuclease H2 subunit C)
- STX11 (syntaxin 11)
- ATP1A2 (ATPase Na+/K+ transporting subunit alpha 2)
- LSM11 (LSM11, U7 small nuclear RNA associated)
- ADAR (adenosine deaminase RNA specific)
- TBK1 (TANK binding kinase 1)
- TRAF3 (TNF receptor associated factor 3)

Gene list: HP_CSF_PLEOCYTOSIS
CSF pleocytosis. An increased white blood cell count in the cerebrospinal fluid. [https://orcid.org/0000-0002-0736-9199]
Exact source: HP:0012229
